GO term: cyclin A2-CDK1 complex
Species: Rattus norvegicus
Database: Gene Ontology annotations
Description: A protein complex consisting of cyclin A2 and cyclin-dependent kinase 1 (CDK1). Cyclins are characterized by periodicity in protein abundance throughout the cell cycle. Cyclin-dependent kinases represent a family of serine/threonine protein kinases that become active upon binding to a cyclin regulatory partner.
Identifier: GO:0097122
Parent terms: is a cyclin-dependent protein kinase holoenzyme complex
Aspect: cellular component
Evidence codes: IEA electronic annotation; ISO sequence orthology

Genes annotated directly (2):
- Ccna2 (cyclin A2): part of, IEA; ISO
- Cdk1 (cyclin-dependent kinase 1): part of, IEA; ISO
